Organism: Homo sapiens
Source: miEAA, miRPathDB Reactome mature

microRNAs (8):
hsa-miR-1296-5p, hsa-miR-365a-3p, hsa-miR-423-3p, hsa-miR-4760-3p, hsa-miR-589-3p, hsa-miR-6069, hsa-miR-615-3p, hsa-miR-92a-3p

microRNA set: RNA Polymerase I Transcription Initiation
